Factor: PRDM10 (PR/SET domain 10) (part 1 of 4)
Species: Homo sapiens
Database: GTRD 20.06
Method: at least one ChIP-seq meta-cluster of the factor in the promoter, -1000 to +100 bp from the transcription start site

Bound genes (9416):
7SK, AAAS, AAGAB, AAK1, AAMDC, AARSD1, AASDH, AASDHPPT, AATF, ABAT, ABCA10, ABCA17P, ABCA2, ABCA3, ABCA7, ABCB10, ABCB8, ABCB9, ABCC10, ABCC4, ABCC5, ABCC8, ABCD3, ABCD4, ABCE1,
ABCF2, ABCF3, ABCG1, ABHD12, ABHD14A, ABHD16A, ABHD17A, ABHD17B, ABHD17C, ABI1, ABI3BP, ABITRAM, ABL1, ABLIM1, ABLIM3, ABR, ABRACL, ABRAXAS2, ABT1, ABTB3, AC000403.1, AC001226.1, AC002044.1, AC002310.2, AC002456.1,
AC002470.1, AC002550.2, AC004067.1, AC004156.1, AC004160.1, AC004233.2, AC004241.2, AC004522.3, AC004771.4, AC004803.1, AC004825.2, AC004908.2, AC005256.1, AC005280.1, AC005332.4, AC005342.1, AC005392.3, AC005393.1, AC005486.1, AC005523.1, AC005523.2, AC005606.2, AC005696.1, AC005759.1, AC005786.2,
AC005789.1, AC005837.4, AC005845.1, AC005920.1, AC005962.1, AC005972.1, AC005972.3, AC006026.3, AC006058.3, AC006213.2, AC006449.2, AC006504.7, AC006547.3, AC006581.2, AC007029.1, AC007250.1, AC007405.3, AC007637.1, AC007663.3, AC007686.3, AC007795.1, AC007881.3, AC008060.2, AC008083.4, AC008280.3,
AC008438.2, AC008522.1, AC008572.1, AC008622.2, AC008687.3, AC008734.2, AC008738.1, AC008738.5, AC008761.2, AC008825.1, AC008871.1, AC008897.2, AC008966.2, AC009041.1, AC009061.1, AC009093.4, AC009107.1, AC009126.1, AC009133.4, AC009154.2, AC009163.6, AC009163.7, AC009511.2, AC009560.1, AC009570.1,
AC010205.1, AC010223.1, AC010271.2, AC010325.2, AC010327.5, AC010328.1, AC010335.1, AC010487.3, AC010504.1, AC010530.1, AC010745.3, AC010761.2, AC011462.4, AC011479.3, AC011481.1, AC011498.1, AC011509.2, AC011815.1, AC012313.7, AC012358.3, AC012409.1, AC012508.1, AC013403.2, AC013480.1, AC015574.1,
AC015712.1, AC015818.2, AC015849.2, AC015871.4, AC015911.2, AC015912.3, AC016027.1, AC016229.2, AC016700.3, AC016722.3, AC016773.1, AC017083.1, AC017100.1, AC017104.3, AC018362.2, AC018553.2, AC018730.1, AC018761.2, AC019131.1, AC020765.2, AC020934.2, AC021491.4, AC021713.1, AC021818.1, AC022113.1,
AC022146.2, AC022154.1, AC022182.1, AC022431.1, AC022447.2, AC022509.4, AC022784.3, AC023034.2, AC023302.1, AC023347.1, AC023389.1, AC023509.3, AC023830.2, AC024267.6, AC024884.2, AC024909.1, AC026124.2, AC026191.1, AC026202.3, AC026458.2, AC026691.1, AC027031.2, AC027088.2, AC027279.1, AC027644.3,
AC027682.3, AC027801.1, AC034102.3, AC034102.6, AC040914.1, AC044839.3, AC046143.2, AC048344.4, AC051619.4, AC060234.3, AC063962.1, AC064836.3, AC068025.1, AC068205.1, AC068205.2, AC068418.1, AC068473.5, AC068831.6, AC069148.1, AC069185.1, AC069213.1, AC073050.1, AC073263.2, AC073389.1, AC073657.1,
AC073842.2, AC073957.2, AC074286.1, AC078802.1, AC078850.2, AC078880.1, AC078883.2, AC079305.1, AC079315.1, AC079447.1, AC079760.1, AC079790.1, AC079834.2, AC080013.5, AC080075.1, AC080188.1, AC083880.1, AC084018.2, AC084809.1, AC087239.1, AC087280.2, AC087289.5, AC087388.1, AC087521.1, AC087521.3,
AC087752.3, AC090115.1, AC090360.1, AC090559.2, AC090791.1, AC091096.1, AC091564.3, AC092067.1, AC092279.1, AC092295.1, AC092468.1, AC092675.1, AC092807.3, AC092839.2, AC092944.1, AC093503.1, AC093503.2, AC093512.1, AC093702.1, AC096920.1, AC096992.2, AC097532.2, AC098934.4, AC099343.2, AC099684.3,
AC100791.2, AC100791.3, AC100810.3, AC100830.2, AC100871.2, AC103702.1, AC104187.1, AC104564.4, AC104653.2, AC104695.4, AC104985.2, AC105105.4, AC105137.2, AC105227.1, AC105275.1, AC106028.2, AC106744.1, AC107294.1, AC108142.1, AC110285.2, AC112219.2, AC112236.2, AC112484.1, AC113398.2, AC114271.1,
AC114489.1, AC114956.1, AC115102.1, AC115989.1, AC116021.1, AC116667.1, AC118344.1, AC118553.1, AC120498.9, AC121761.2, AC124067.2, AC124276.1, AC125257.1, AC125807.2, AC127002.2, AC127496.5, AC128687.2, AC130456.4, AC131235.3, AC131934.1, AC132872.2, AC133552.5, AC135048.3, AC137590.2, AC138393.3,
AC139493.2, AC139530.1, AC139887.1, AC140725.1, AC142472.1, AC145285.3, AC145285.6, AC147067.1, AC231533.1, AC233728.1, AC239799.1, AC242426.2, AC242426.3, AC243547.2, AC243654.3, AC243960.1, AC244453.2, AC245014.3, AC245041.2, AC245052.1, ACAA1, ACAA2, ACACA, ACACB, ACAD10,
ACAD9, ACADM, ACADVL, ACAP1, ACAP2, ACAP3, ACAT1, ACAT2, ACBD3, ACBD4, ACBD5, ACBD7, ACCS, ACD, ACE, ACHE, ACIN1, ACKR1, ACKR2, ACOT1, ACOT2, ACOT9, ACP1, ACP6, ACP7,
ACSBG2, ACSF3, ACSS2, ACSS3, ACTA2-AS1, ACTL6A, ACTN1, ACTN1-DT, ACTN2, ACTN3, ACTR1A, ACTR2, ACTR3C, ACTR5, ACTR6, ACTR8, ACVR1, ACVR1B, ACVR1C, ACVR2A, ACVR2B, ACVRL1, ADA, ADAM10, ADAM17,
ADAM19, ADAM22, ADAMTS1, ADAMTS13, ADAMTS2, ADAMTS3, ADAMTS5, ADAMTS6, ADAMTS7, ADAMTS7P4, ADAMTS9, ADAMTSL1, ADAMTSL5, ADAP1, ADAP2, ADAR, ADAT2, ADAT3, ADCK2, ADCY3, ADCY4, ADCY5, ADCY6, ADCY6-DT, ADCY7,
ADCY9, ADCYAP1, ADD1, ADD2, ADD3, ADD3-AS1, ADGRA2, ADGRA3, ADGRB3, ADGRE2, ADGRE5, ADGRF3, ADGRF5, ADGRG1, ADGRG2, ADGRG6, ADGRL1-AS1, ADGRL2, ADGRL3, ADGRV1, ADIPOR1, ADISSP, ADNP, ADORA1, ADORA2A,
ADPGK, ADPGK-AS1, ADRA1D, ADRA2C, ADRB1, ADSL, AEBP2, AF129075.2, AF213884.3, AFF1, AFG1L, AFG3L2, AGA, AGAP1, AGAP2, AGAP2-AS1, AGAP3, AGBL5, AGBL5-AS1, AGGF1, AGO3, AGPAT1, AGPAT4, AGPS, AGPS-DT,
AGRN, AGTR1, AHCY, AHCYL1, AHCYL2, AHDC1, AHI1, AHI1-DT, AHNAK, AHRR, AHSA1, AHSA2P, AIF1, AIF1L, AIG1, AIMP2, AIRIM, AJUBA, AK1, AK2, AK4, AK7, AK9, AKAP1, AKAP1-DT,
AKAP10, AKAP12, AKAP19, AKAP2, AKAP6, AKAP8, AKAP9, AKIRIN1, AKIRIN2, AKNA, AKR1A1, AKT1, AKT1S1, AKT2, AL008721.1, AL008721.2, AL020996.1, AL020997.2, AL021707.8, AL021878.2, AL022067.1, AL022157.1, AL022324.3, AL022724.2, AL023806.1,
AL023881.1, AL031186.1, AL031432.3, AL031665.2, AL033381.2, AL033528.2, AL034548.1, AL034550.1, AL035420.2, AL035658.1, AL035701.1, AL049597.2, AL049780.2, AL049794.2, AL078605.1, AL096828.1, AL109811.4, AL117332.1, AL117336.1, AL121820.2, AL121906.1, AL121944.1, AL121970.1, AL132796.2, AL133343.1,
AL133346.1, AL133396.2, AL133551.1, AL135905.1, AL136298.1, AL136301.1, AL136309.4, AL137009.1, AL137027.1, AL137802.2, AL137856.1, AL138762.1, AL138900.1, AL138995.1, AL139099.1, AL139099.4, AL139123.1, AL139130.1, AL139246.4, AL139288.1, AL139384.2, AL139420.2, AL157400.5, AL157813.1, AL157904.1,
AL158151.3, AL158152.2, AL158211.3, AL160313.1, AL160408.2, AL161421.1, AL161729.1, AL161756.1, AL161772.1, AL161785.3, AL161937.1, AL162171.1, AL162258.2, AL162386.2, AL162430.2, AL162464.1, AL162497.1, AL353708.1, AL353801.3, AL353803.5, AL354824.1, AL355994.3, AL356441.1, AL356488.2, AL356859.1,
AL357033.3, AL357078.1, AL357314.1, AL358115.1, AL358613.2, AL358933.1, AL359711.2, AL359878.1, AL360012.1, AL360181.4, AL360182.2, AL360268.1, AL360268.2, AL365295.1, AL390294.1, AL391097.1, AL391335.1, AL391421.1, AL391834.2, AL392046.1, AL392172.1, AL442067.1, AL445237.1, AL450468.2, AL451042.1,
AL451085.1, AL512408.1, AL512598.1, AL512625.2, AL583722.1, AL590133.1, AL590705.1, AL591845.1, AL592071.1, AL592295.4, AL592494.2, AL596087.3, AL596094.1, AL596244.1, AL603832.1, AL606491.1, AL627230.4, AL645608.1, AL645608.2, AL645608.8, AL645941.1, AL662844.4, AL672277.1, AL732314.6, AL772337.2,
ALAD, ALDH16A1, ALDH18A1, ALDH1A2, ALDH2, ALDH3A2, ALDH4A1, ALDOA, ALG1, ALG10, ALG12, ALG13, ALG14, ALG1L10P, ALG1L1P, ALG1L9P, ALG2, ALG3, ALG5, ALG6, ALKBH2, ALKBH3, ALKBH3-AS1, ALKBH5, ALKBH6,
ALKBH7, ALOX12B, ALOXE3, ALPK2, ALPL, ALYREF, AMD1, AMFR, AMMECR1, AMMECR1L, AMN, AMOTL1, AMOTL2, AMPD2, AMPD3, AMPH, AMZ2P1, ANAPC1, ANAPC11, ANAPC13, ANAPC16, ANAPC2, ANG, ANGPT4, ANGPTL1,
ANGPTL2, ANGPTL6, ANK2, ANK3, ANKFY1, ANKHD1, ANKHD1-EIF4EBP3, ANKMY2, ANKRA2, ANKRD1, ANKRD11, ANKRD11-AS2, ANKRD12, ANKRD13A, ANKRD17, ANKRD20A11P, ANKRD20A5P, ANKRD24, ANKRD26, ANKRD27, ANKRD28, ANKRD29, ANKRD33, ANKRD33B, ANKRD34A,
ANKRD34C-AS1, ANKRD36, ANKRD36B, ANKRD40, ANKRD40CL, ANKRD50, ANKRD52, ANKRD54, ANKRD66, ANKRD7, ANKRD9, ANKS1B, ANKZF1, ANO1, ANO10, ANO6, ANO7, ANO8, ANP32B, ANP32E, ANTKMT, ANTXR2, ANXA11, ANXA2, ANXA4,
AOAH, AOPEP, AP000997.3, AP001046.1, AP001107.3, AP001107.5, AP001178.1, AP001267.1, AP001267.2, AP001469.3, AP001476.3, AP001628.1, AP002770.1, AP003068.1, AP003174.1, AP003306.2, AP003392.4, AP003419.3, AP003498.1, AP003501.1, AP004609.1, AP004609.3, AP005137.2, AP005329.3, AP1B1,
AP1G1, AP1G2, AP1M2, AP2M1, AP3B2, AP3M1, AP3S1, AP4B1, AP4M1, AP4S1, AP5S1, APAF1, APBA3, APC, APC2, APCDD1L, APEH, APEX1, APEX2, APH1A, APH1B, API5, APLN, APLP1, APOBEC3A,
APOBEC3B, APOBEC3C, APOBEC3D, APOBEC3F, APOBEC3G, APOBEC3H, APOBR, APOD, APOL4, APOLD1, APOLTP, APOM, APOO, APP, APP-DT, APPL1, APRT, APTR, APTX, AQP1, AQP10, AQP11, AQP3, AQP7, ARAF,
ARAP1, ARAP3, ARB2A, ARC, ARCN1, AREL1, ARF1, ARF3, ARF5, ARFGEF2, ARG2, ARGLU1, ARHGAP10, ARHGAP12, ARHGAP21, ARHGAP24, ARHGAP25, ARHGAP26, ARHGAP27, ARHGAP28, ARHGAP29-AS1, ARHGAP31-AS1, ARHGAP32, ARHGAP33, ARHGAP4,
ARHGAP42-AS1, ARHGAP45, ARHGEF1, ARHGEF10, ARHGEF11, ARHGEF19, ARHGEF2-AS2, ARHGEF25, ARHGEF26, ARHGEF26-AS1, ARHGEF3, ARHGEF37, ARHGEF40, ARHGEF5, ARHGEF6, ARHGEF7, ARHGEF9, ARID1A, ARID1B, ARID2, ARID3A, ARID4A, ARID4B, ARID5B, ARIH1,
ARIH2, ARIH2OS, ARL13B, ARL14EPL, ARL15, ARL2, ARL2-SNX15, ARL2BP, ARL4D, ARL5B, ARL5C, ARL6, ARL6IP1, ARL6IP4, ARL6IP6, ARL8A, ARLNC1, ARMC1, ARMC3, ARMC5, ARMC7, ARMC8, ARMCX4, ARMH3, ARMH4,
ARPC1A, ARPC2, ARPC4, ARPC4-TTLL3, ARPC5, ARPC5L, ARPP19, ARRB1, ARRB2, ARRDC1, ARRDC1-AS1, ARRDC3, ARRDC4, ARSJ, ART1, ARTN, ARV1, ARVCF, ASAH1, ASAP3, ASB7, ASCC1, ASCC3, ASF1B, ASGR1,
ASH1L, ASH2L, ASIC1, ASPHD1, ASPHD2, ASPM, ASPSCR1, ASS1, ASTN2, ASXL1, ASXL3, ATAD2, ATAD3A, ATAD3B, ATAD5, ATF1, ATF3, ATF6-DT, ATF7, ATF7-NPFF, ATF7IP, ATG10, ATG101, ATG12, ATG13,
ATG16L2, ATG2B, ATG4A, ATG4B, ATG4C, ATG5, ATG7, ATG9A, ATL1, ATL2, ATM, ATN1, ATOSA, ATP11B, ATP11C, ATP13A2, ATP13A4, ATP1A2, ATP1B1, ATP23, ATP2A1, ATP2A3, ATP2B1, ATP2B2, ATP2B4,
ATP4A, ATP5F1A, ATP5F1B, ATP5F1D, ATP5F1E, ATP5MC1, ATP5MC2, ATP5MC3, ATP5ME, ATP5MF, ATP5MF-PTCD1, ATP5MG, ATP5MJ, ATP5PD, ATP6AP1, ATP6AP1-DT, ATP6V0A1, ATP6V0A2, ATP6V0C, ATP6V0D1, ATP6V0E2, ATP6V0E2-AS1, ATP6V1B2, ATP6V1C1, ATP6V1F,
ATP6V1FP1, ATP6V1G2, ATP6V1G2-DDX39B, ATP6V1H, ATP8A1, ATP8A2, ATP8B1, ATP8B2, ATP8B4, ATP9B, ATPAF1, ATPAF2, ATPSCKMT, ATRNL1, ATRX, ATXN1, ATXN1L, ATXN2, ATXN2L, ATXN7L2, AUH, AUNIP, AUP1, AURKA, AURKAIP1,
AURKB, AUTS2, AVL9, AVPI1, AVPR2, AXDND1, AXIN2, AXL, AZI2, B3GALT2, B3GNT2, B3GNT3, B4GALNT3, B4GALT2, B4GALT3, B4GALT4, B4GALT5, B4GALT6, B4GALT7, B9D1, BACC1, BACE1, BACH2, BAD, BAG1,
BAG2, BAG3, BAG6, BAHCC1, BAHD1, BAIAP2, BAIAP2-DT, BAIAP2L1, BAIAP3, BAMBI, BANF1, BAP1, BAX, BAZ1A-AS1, BAZ1B, BAZ2A, BAZ2B, BBC3, BBIP1, BBLN, BBOF1, BBS2, BBS4, BBX, BCAN,
BCAN-AS2, BCAR1, BCAR3, BCAS3, BCAS4, BCAT1, BCCIP, BCDIN3D-AS1, BCKDK, BCL10, BCL11A, BCL11B, BCL2L1, BCL2L12, BCL3, BCL6, BCL7A, BCL7B, BCL9, BCL9L, BCLAF1, BCOR, BCORL1, BCRP2, BDH2,
BDNF, BDNF-AS, BECN1, BEGAIN, BEND6, BEND7, BET1, BEX1, BEX2, BEX3, BEX4, BFSP1, BFSP2-AS1, BHLHA15, BHLHE40, BHLHE40-AS1, BHLHE41, BICC1, BICD1-AS1, BICRA, BICRA-AS2, BICRAL, BIK, BIN3, BIRC2,
BIRC3, BIRC5, BIRC6, BISPR, BIVM, BKGD, BLNK, BLOC1S1, BLOC1S2, BLOC1S3, BLTP2, BLTP3A, BLTP3B, BLTP3B-DT, BLVRA, BLZF1, BMERB1, BMF, BMP1, BMP2K, BMP4, BMP7, BMPR1A, BMS1, BNIP1,
BOC, BOLA1, BOLA3, BORA, BORCS5, BORCS7, BORCS8, BPHL, BPIFC, BPNT2, BPTF, BRAF, BRAP, BRAT1, BRCA1, BRCC3, BRD2, BRD3, BRD4, BRD8, BRD9, BRDT, BRINP2, BRMS1L, BROX,
BRPF1, BRSK1, BRWD1, BSCL2, BSDC1, BSG, BST2, BTBD19, BTBD7, BTBD8, BTC, BTK, BTN2A2, BTN2A3P, BTNL8, BTRC, BUB1, BUB1B, BUD13, BUD13-DT, BX072579.2, BX284668.6, BX323046.1, BX470209.2, BX546450.1,
BX927359.1, BZW1, BZW2, C10orf105, C10orf143, C10orf71, C10orf88, C10orf88B, C10orf95-AS1, C11orf24, C11orf58, C11orf68, C11orf71, C11orf96, C12orf43, C12orf57, C12orf60, C12orf76, C14orf119, C14orf93, C16orf86, C17orf100, C17orf58, C17orf75, C18orf54,
C19orf44, C19orf47, C1GALT1C1, C1orf105, C1orf116, C1orf141, C1orf159, C1orf174, C1orf198, C1orf216, C1orf220, C1orf53, C1orf54, C1QL4, C1QTNF6, C1QTNF8, C1R, C2, C21orf58, C21orf91, C22orf39, C2CD2L, C2CD3, C2CD4A, C2CD4C,
C2orf15, C2orf42, C2orf92, C3, C3orf52, C3orf86P, C4orf33, C4orf36, C4orf51, C5AR1, C5orf22, C5orf34, C5orf47, C6orf141, C6orf52, C6orf62, C6orf89, C8G, C8orf44, C8orf82, C9, C9orf43, C9orf78, C9orf85, CA11,
CA12, CA2, CA7, CAB39, CABIN1, CABLES1, CABLES2, CABP1, CABP1-DT, CABP4, CACNA1A, CACNA1E, CACNA1F, CACNA1G, CACNA1G-AS1, CACNA1H, CACNA2D1, CACNB1, CACNB3, CACNG8, CACTIN-AS1, CACUL1, CACYBP, CADM1, CADM3,
CALB1, CALCOCO1, CALCR, CALD1, CALHM4, CALM1, CALM2, CALM3, CALR, CALR3, CALU, CAMK2N1, CAMKMT, CAMKV, CAMLG, CAMSAP3, CAMTA1, CANT1, CANX, CAPN1, CAPN14, CAPN15, CAPN6, CAPNS1, CAPRIN1,
CAPRIN2, CARD10, CARHSP1, CARHSP1-DT, CARM1, CARMIL2, CARNMT1, CARS2, CASC11, CASC18, CASC2, CASC3, CASK, CASKIN2, CASP2, CASP7, CASP8, CASP8AP2, CASP9, CASQ1, CAST, CASZ1, CAT, CATIP, CATSPER1,
CATSPER2P1, CATSPERB, CATSPERE, CATSPERG, CAV1, CAV2, CAV2-DT, CBFA2T2, CBFA2T3, CBFB, CBL, CBLB, CBLL1, CBLN1, CBLN2, CBLN3, CBR1, CBR3-AS1, CBR4, CBX2, CBX3, CBX4, CBX5, CBX6, CBY1,
CC2D2B, CCBE1, CCDC106, CCDC116, CCDC12, CCDC120, CCDC125, CCDC127, CCDC138, CCDC14, CCDC142, CCDC146, CCDC146-AS1, CCDC148, CCDC150, CCDC152, CCDC159, CCDC163, CCDC167, CCDC171, CCDC18, CCDC183, CCDC183-AS1, CCDC184, CCDC186,
CCDC191, CCDC192, CCDC22, CCDC24, CCDC28A, CCDC28A-AS1, CCDC28B, CCDC3, CCDC30, CCDC32, CCDC40, CCDC47, CCDC50, CCDC57, CCDC61, CCDC62, CCDC66, CCDC77, CCDC82, CCDC85B, CCDC85C, CCDC86, CCDC87, CCDC88A, CCDC88B,
CCDC88C, CCDC9, CCDC97, CCHCR1, CCKBR, CCL2, CCL21, CCL27, CCL4, CCM2, CCM2L, CCN1, CCN2, CCN3, CCNA1, CCNA2, CCNB3, CCNC, CCND2, CCND3, CCNE1, CCNF, CCNG1, CCNG2, CCNH,
CCNI, CCNL1, CCNT1, CCNYL1, CCPG1, CCR7, CCS, CCSAP, CCSER1, CCT2, CCT5, CCT7, CCT8, CCZ1, CCZ1B, CCZ1P1, CD101-AS1, CD109, CD109-AS1, CD151, CD164, CD22, CD24, CD27-AS1, CD274,
CD2BP2, CD36, CD55, CD70, CD81, CD81-AS1, CD82-AS1, CD9, CD99P1, CDADC1, CDC14A, CDC20, CDC20-DT, CDC20B, CDC23, CDC25B, CDC27, CDC34, CDC37, CDC40, CDC42, CDC42BPA, CDC42BPG, CDC42EP1, CDC42EP4,
CDC42EP5, CDC42SE1, CDC45, CDC50A, CDC5L, CDC6, CDC7, CDC73, CDCA2, CDCA3, CDCA7, CDCA7L, CDCP2, CDH22, CDH24, CDH4, CDH5, CDHR2, CDHR4, CDIP1, CDIPT, CDIPTOSP, CDK12, CDK14, CDK15,
CDK16, CDK17, CDK18, CDK2AP1, CDK2AP2, CDK4, CDK5RAP3, CDK6, CDK7, CDK8, CDK9, CDKL3, CDKL5, CDKN1B, CDKN1C, CDKN2A, CDKN2C, CDKN3, CDO1, CDON, CDR2, CDT1, CDV3, CDX2, CDYL2,
CEACAM1, CEACAM19, CEACAM21, CEACAM6, CEACAM7, CEBPA-DT, CEBPG, CECR2, CEL, CELA2B, CELF1, CELF3, CELF4, CELF6, CELSR3, CENATAC, CENPC, CENPE, CENPF, CENPI, CENPL, CENPN, CENPP, CENPPP1, CENPQ,
CENPT, CENPU, CEP112, CEP128, CEP135, CEP15, CEP152, CEP162, CEP170, CEP19, CEP192, CEP192P1, CEP250, CEP350, CEP55, CEP57, CEP57L1, CEP63, CEP72, CEP85L, CEP95, CEP97, CERCAM, CEROX1, CERS2,
CERS4, CFAP144, CFAP20, CFAP206, CFAP221, CFAP251, CFAP263, CFAP298, CFAP298-TCP10L, CFAP418, CFAP52, CFAP53, CFAP54, CFAP58, CFAP58-DT, CFAP68, CFAP69, CFAP74, CFAP77, CFAP90, CFAP95, CFAP95-DT, CFAP96, CFAP99, CFB,
CFHR3, CFL1, CFL2, CFLAR, CGB5, CGB8, CGN, CGNL1, CGREF1, CHAF1A, CHAF1B, CHCHD1, CHCHD2, CHCHD5, CHCT1, CHD2, CHD6, CHD8, CHD9, CHD9NB, CHDH, CHEK2, CHFR, CHID1, CHIT1,
CHKA, CHKB, CHKB-CPT1B, CHL1, CHML, CHMP1B, CHMP2A, CHMP3, CHMP3-AS1, CHMP4A, CHMP4B, CHN1, CHN2, CHP1, CHPF, CHPF2, CHPT1, CHRAC1, CHRNA5, CHRNB1, CHRNE, CHRNG, CHST11, CHST13, CHST7,
CHTF18, CIAO2A, CIAO3, CIART, CIB1, CIB4, CIBAR1, CIBAR1-DT, CIC, CIDECP1, CIMAP3, CIMIP5, CIMIP6, CIP2A, CIRBP, CIRSR, CISD1, CISD2, CISD3, CISH, CIT, CITED1, CITED2, CITED4, CIZ1,
CKAP4, CKAP5, CKB, CKLF, CKLF-CMTM1, CKMT2-AS1, CKS2, CLASP2, CLBA1, CLCF1, CLCN3, CLCN6, CLCNKB, CLDN12, CLDN16, CLDN23, CLDN3, CLDN7, CLDND1, CLEC2D, CLEC4OP, CLGN, CLIC1, CLIC3, CLIP1,
CLIP2, CLK3, CLMN, CLMP, CLN3, CLN6, CLN8, CLN8-AS1, CLNS1A, CLP1, CLPB, CLPP, CLPTM1, CLPTM1L, CLSTN3, CLTA, CLTC, CLU, CLUH, CMARR, CMBL, CMC1, CMC2, CMC4, CMTM3,
CMTM8, CMTR1, CMTR2, CNEP1R1, CNIH1, CNIH3, CNIH4, CNN1, CNN2, CNNM3, CNNM4, CNOT1, CNOT10, CNOT12, CNOT2, CNOT3, CNOT4, CNOT6, CNOT8, CNOT9, CNRIP1, CNST, CNTD1, CNTNAP2, CNTRL,
CNTROB, COA5, COA6, COA6-AS1, COA7, COA8, COASY, COBLL1, COG1, COG2, COG8, COL13A1, COL16A1, COL18A1, COL19A1, COL1A1, COL20A1, COL27A1, COL4A2, COL5A1, COL5A3, COL6A1, COL6A3, COL6A5, COL7A1,
COL9A1, COL9A3, COLGALT1, COLGALT2, COMMD2, COMMD3, COMMD3-BMI1, COMMD6, COMMD7, COMMD9, COMT, COMTD1, COP1, COPA, COPB2, COPE, COPG1, COPS2, COPS4, COPS5, COPS6, COPS7B, COPS8, COPZ1, COQ10A,
COQ10B, COQ2, COQ3, COQ6, COQ8A, COQ9, CORO1A, CORO1B, CORO1C, CORO2A, CORO7, CORO7-PAM16, COTL1, COX16, COX18, COX4I1, COX5A, COX5B, COX6B2, COX6CP7, COX7A2L, COXFA4, CP, CPA4, CPE,
CPEB1, CPEB1-AS1, CPEB2, CPEB2-DT, CPEB3, CPEB4, CPLX2, CPN2, CPNE1, CPNE2, CPNE8, CPOX, CPSF1, CPSF2, CPSF4, CPT1C, CPT2, CPVL, CRACD, CRADD, CRAMP1, CRAT, CRBN, CREB1, CREB3L1,
CREB3L4, CREB5, CREBRF, CREBZF, CREG1, CRELD1, CRELD2, CREM, CRHR1, CRIP2, CRIP3, CRLF3, CRLS1, CRMP1, CROCC, CROCCP2, CRTC1, CRTC2, CRY1, CRY2, CRYAB, CRYBG1, CRYBG2, CRYL1, CRYZ,
CRYZL1, CS, CSAD, CSDC2, CSF1, CSGALNACT2-DT, CSK, CSMD2, CSNK1A1, CSNK1D, CSNK1E, CSNK1G2, CSNK2A1, CSNK2A2, CSNK2B, CSPP1, CSRP2, CST3, CSTA, CSTB, CSTF1, CSTF2, CSTPP1, CT75, CTAGE1,
CTAGE10P, CTAGE13P, CTAGE7P, CTBP1, CTBP1-DT, CTBP2, CTC1, CTCF, CTDNEP1, CTDP1, CTDSP1, CTDSP2, CTDSPL, CTDSPL2, CTH, CTIF, CTLA4, CTNNA1, CTNNA1-AS1, CTNNAL1, CTNNBIP1, CTNNBIP1-AS1, CTNNBL1, CTNND1, CTPS1,
CTPS2, CTRB1, CTSB, CTSC, CTSH, CTU1, CTXND1, CUEDC1, CUL1, CUL2, CUL3, CUL4B, CUL7, CUL9, CUTA, CUTC, CUX1, CWC27, CWF19L2, CXADR, CXCL12, CXCL3, CXCL8, CXorf58, CXXC1,
CXXC4, CXXC5, CYB561D1, CYB5D1, CYB5D2, CYB5R1, CYB5R3, CYBA, CYBC1, CYCSP42, CYFIP1, CYLD, CYLD-AS2, CYP20A1, CYP24A1, CYP27B1, CYP2R1, CYP46A1, CYP4F12, CYP4F22, CYREN, CYRIB, CYTH1, CZIB, CZIB-DT,
DAAM2, DAB1, DAB2, DAB2IP, DACH1, DACH2, DACT3, DACT3-AS1, DAGLB, DALRD3, DAND5, DAP-DT, DAP3, DAPK1, DAPK2, DARS1, DARS2, DAXX, DAZAP1, DAZAP2, DBF4B, DBIL5P, DBNDD2, DBP, DBR1,
DBT, DCAF11, DCAF12, DCAF15, DCAF16, DCAF7, DCAF8, DCAKD, DCDC1, DCDC2, DCLK2, DCLRE1B, DCLRE1C, DCP1B, DCP2, DCPH1, DCTD, DCTN1, DCTN2, DCTN5, DCTN6, DCTN6-DT, DCTPP1, DCUN1D3, DCUN1D4,
DCUN1D5, DCXR, DCXR-DT, DDAH2, DDHD2, DDI2, DDIAS, DDIT4, DDR1, DDX1, DDX11, DDX11-AS1, DDX19B, DDX21, DDX25, DDX31, DDX39B, DDX3X, DDX41, DDX42, DDX46, DDX49, DDX5, DDX50, DDX51,
DDX54, DDX59, DDX6, DEDD2, DEF6, DEFB121, DEGS1, DEK, DENND11, DENND1B, DENND1C, DENND2B, DENND3, DENND3-AS1, DENND4A, DENND4B, DENND4C, DENND5B, DEPDC1B, DEPDC4, DEPDC5, DEPP1, DEPTOR, DERL3, DESI1,
DEXI, DFFA, DFFB, DGAT1, DGAT2, DGAT2-DT, DGCR6L, DGCR8, DGKA, DGKD, DGKZ, DGLUCY, DGUOK, DGUOK-AS1, DHCR24, DHFR, DHFR2, DHODH, DHPS, DHRS12, DHRS3, DHRS4, DHRS4-AS1, DHRS9, DHTKD1,
DHX15, DHX29, DHX30, DHX32, DHX33, DHX34, DHX40, DHX57, DHX58, DHX8, DIAPH1, DICER1, DICER1-AS1, DIDO1, DIMT1, DIP2A, DIP2B, DIPK1A, DIPK2A, DIRAS2, DIS3L, DIS3L-AS1, DISC1, DISP3, DKC1,
DKK1, DKK2, DKKL1, DLAT, DLD, DLG1, DLG2, DLG3, DLG4, DLGAP1-AS6, DLGAP4, DLGAP4-AS1, DLGAP5, DLL4, DLST, DLX3, DLX6, DMAC2L, DMD, DMKN, DMPK, DMRT3, DMTF1, DMXL2, DNA2,
DNAAF11, DNAAF19, DNAAF2, DNAAF3, DNAAF3-AS1, DNAAF4, DNAAF4-CCPG1, DNAAF9, DNAH10, DNAH14, DNAH2, DNAH6, DNAI4, DNAJA1, DNAJA3, DNAJB1, DNAJB12, DNAJB2, DNAJB4, DNAJB5, DNAJB5-DT, DNAJB6, DNAJC10, DNAJC11, DNAJC12,
DNAJC14, DNAJC16, DNAJC18, DNAJC19, DNAJC2, DNAJC21, DNAJC24, DNAJC25, DNAJC25-GNG10, DNAJC28, DNAJC4, DNAJC5, DNAJC6, DNAJC7, DNAJC9-AS1, DNAL1, DNASE1, DNASE1L1, DNM1, DNM2, DNMBP, DNMBP-AS1, DNMT1, DNMT3A, DNMT3L,
DNPEP, DNPEP-AS1, DNPH1, DNTTIP1, DOC2A, DOCK11, DOCK4, DOCK6, DOCK7, DOCK8, DOHH, DOK1, DOK4, DOK6, DOLK, DOLPP1, DONSON, DORIP1, DOT1L, DPAGT1, DPCD, DPF1, DPF3, DPH1, DPH2,
DPH3, DPH6-DT, DPH7, DPM1, DPM3, DPP3, DPP7, DPP8, DPP9, DPY19L1, DPY19L2P1, DPY19L2P2, DPY30, DPYD, DPYSL5, DR1, DRAM1, DRAP1, DRC10, DRC12, DRC4, DRC5, DRC7, DRC8, DRD3,
DROSHA, DSC2, DSCC1, DSE, DST, DSTN, DTD1, DTNA, DTNB, DTNBP1, DTWD1, DTX3, DTX3L, DTX4, DUBR, DUS4L, DUSP10, DUSP13B, DUSP14, DUSP15, DUSP18, DUSP19, DUSP22, DUSP23, DUSP28,
DUSP3, DUSP6, DUSP7, DUT, DUT-AS1, DVL2, DVL3, DXO, DYNC1I2, DYNC1LI1, DYNC1LI2, DYNC1LI2-DT, DYNC2H1, DYNC2I1, DYNC2I2, DYNLRB1, DYNLT1, DYNLT3, DYRK3, DYRK4, DYSF, DZANK1, DZIP1, DZIP1L, DZIP3,
E2F2, E2F3, E2F4, E2F5, E2F8, E4F1, EAPP, EBAG9, EBF1, EBF3, EBI3, EBNA1BP2, ECE1, ECE2, ECH1, ECHDC1, ECI2, ECI2-DT, ECPAS, ECSCR, ECSIT, ECT2, EDC3, EDEM1, EDNRA,
EDNRB, EEA1, EED, EEF1A1, EEF1A1P23, EEF1A1P25, EEF1A2, EEF1AKMT3, EEF1D, EEF1E1, EEF2, EEF2K, EEF2KMT, EEIG1, EEIG2, EFCAB10, EFCAB11, EFCAB14, EFCAB5, EFCAB7, EFCAB9, EFHC1, EFHD1, EFHD2, EFNA2,
EFNA3, EFNA4, EFNA4-EFNA3, EFNA5, EFNB3, EFTUD2, EGF, EGLN2, EGR3, EHBP1, EHBP1L1, EHD1, EHD3, EHD4, EHMT1, EHMT2, EI24, EID1, EIF1, EIF1AD, EIF1B, EIF1P4, EIF2AK1, EIF2AK3, EIF2AK3-DT,
EIF2AK4, EIF2B1, EIF2B2, EIF2B3, EIF2B5, EIF2D, EIF2S3, EIF3B, EIF3D, EIF3E, EIF3F, EIF3H, EIF3J, EIF3J-DT, EIF3M, EIF4A1, EIF4A3, EIF4B, EIF4EBP1, EIF4ENIF1, EIF4G1, EIF4G3, EIF4H, EIF5, EIF5B,
ELAC1, ELAPOR1, ELAVL1, ELAVL2, ELAVL3, ELF1, ELF3, ELF4, ELFN1-AS1, ELK1, ELK4, ELL, ELL2, ELL3, ELMO2, ELMO3, ELMOD2, ELMOD3, ELN-AS1, ELOB, ELOF1, ELOVL1, ELOVL5, ELOVL6, ELOVL7
